Organism: Drosophila melanogaster
Source: Gene Ontology annotations
Aspect: molecular function
Evidence codes: IEA electronic annotation; ISS sequence or structural similarity; NAS non-traceable author statement

Genes annotated directly (2):
- Mocs2A (Molybdenum cofactor synthesis 2A): contributes to, NAS (part of Mo-molybdopterin cofactor biosynthetic process; occurs in cytosol) PMID:29491838; ISS | enables, IEA
- Mocs2B (Molybdenum cofactor synthesis 2B): contributes to, NAS (part of Mo-molybdopterin cofactor biosynthetic process; occurs in cytosol) PMID:29491838; ISS | enables, IEA

GO term: molybdopterin synthase activity
Catalysis of the conversion of precursor Z to molybdopterin, the final step in molybdopterin biosynthesis.
Identifier: GO:0030366
Parent terms: is a sulfurtransferase activity
